# pharyngeal arch 3 skeleton

Organism: Danio rerio
Source: FishEnrichr library Phenotype GeneRIF
Set type: genes linked to the term through PubMed papers that mention both

Genes (10):
- fgf3 (fibroblast growth factor 3)
- fgf8a (fibroblast growth factor 8a)
- foxi1 (forkhead box i1)
- fras1 (Fraser extracellular matrix complex subunit 1)
- itga8 (integrin subunit alpha 8)
- myf5 (myogenic factor 5)
- pax8 (paired box 8)
- plcb3 (phospholipase C, beta 3 (phosphatidylinositol-specific))
- pthlha (parathyroid hormone-like hormone a)
- tfap2a (transcription factor AP-2 alpha)
